# negative regulation of transcription by RNA polymerase I (GO:0016479)

Organism: Mus musculus
Source: miEAA, GO Annotations indirect mature

microRNAs (15):
mmu-miR-1199-5p, mmu-miR-329-3p, mmu-miR-15a-5p, mmu-miR-1934-5p, mmu-miR-466i-5p, mmu-miR-99a-5p, mmu-miR-466k, mmu-miR-466l-5p, mmu-let-7b-5p, mmu-miR-3473c, mmu-miR-466d-5p, mmu-miR-466f, mmu-miR-362-3p, mmu-miR-324-3p, mmu-miR-24-3p
